Organism: Drosophila melanogaster
Source: Gene Ontology annotations
Aspect: biological process
Evidence codes: IMP mutant phenotype; TAS traceable author statement

Genes annotated directly (2):
- pnr (pannier): involved in, IMP PMID:12119094
- sr (stripe): involved in, TAS PMID:12119094

Further genes annotated to more specific terms (100):
Alas, alpha-Man-IIa, alpha-Man-IIb, Als2, aPKC, bsk, cd, Cdc42, Cdk5, Cdk5alpha, CG3803, CG40160, CG5390, CG5532, cl, cn, Cnx99A, Coprox, Cox10, Culd, Dark, DCTN1-p150, DCX-EMAP, Dhc64C, DhpD,
dia, dl, Dronc, Eb1, egr, Elp6, EMC3, Eph, Ephrin, Exn, fdl, FeCH, fh, Flo2, g, Gr28b, grim, hep, Hexo1, HisT, Hmbs, Hn, Ho, Itgbn, LanA,
lectin-37Da, lectin-37Db, lovit, MP1, Mtl, ninaA, ninaB, ninaD, ninaG, Nrg, or, p, PAPLA1, Pbgs, pinta, PPO1, PPO2, PPO3, Ppox, pr, Pten, Pu, Rac1, Rac2, rb,
rdhB, Rho1, RhoBTB, RhoGEF3, RhoL, RhoU, roh, santa-maria, se, Shc, Slc45-1, Sp7, Spn27A, stw, Urod, Uros1, Uros2, v, Vav, w, Xport-A, yellow-f, yellow-f2, yellow-h, Zir

GO term: pigment metabolic process
The chemical reactions and pathways involving pigment, any general or particular coloring matter in living organisms, e.g. melanin.
Identifier: GO:0042440
Synonyms: pigment metabolism
Parent terms: is a metabolic process
Child terms with annotated genes: melanin metabolic process (54); heme metabolic process (15); pigment metabolic process involved in pigmentation (30); pigment biosynthetic process (48); pigment catabolic process (1)
